Organism: Mus musculus
Source: Gene Ontology annotations
Aspect: molecular function
Evidence codes: EXP inferred from experiment; IBA biological aspect of ancestor; IDA direct assay; IEA electronic annotation; IMP mutant phenotype; ISO sequence orthology; ISS sequence or structural similarity

Genes annotated directly (7):
- Enpp7: enables, IMP PMID:21177474; IEA; ISS; IBA; 2 more
- Smpd1: enables, EXP PMID:27435900; EXP PMID:35705808; EXP PMID:8702487; EXP PMID:8706124; 3 more
- Smpd2: enables, IMP PMID:15764706; IDA PMID:9520418; IDA (part of ceramide metabolic process) PMID:9520418; IEA; 2 more
- Smpd3: enables, IDA PMID:10823942; EXP PMID:12566438; EXP PMID:15051724; IMP PMID:15764706; 4 more
- Smpd4: enables, IDA PMID:25180167; IEA; ISO
- Smpd5: enables, IDA PMID:20378533; IDA PMID:21183079; IEA
- Smpdl3b: enables, IEA

Shown not to apply (1):
- Smpdl3a: enables, ISS

GO term: sphingomyelin phosphodiesterase activity
Catalysis of the reaction: H2O + sphingomyelin = ceramide + choline phosphate + H+.
Identifier: GO:0004767
Synonyms: sphingomyelinase activity
Parent terms: is a phosphoric diester hydrolase activity; is a sphingophospholipase activity
Child terms with annotated genes: sphingomyelin phosphodiesterase D activity (1); acid sphingomyelin phosphodiesterase activity (1); neutral sphingomyelin phosphodiesterase activity (1)
